# L-fucose mutarotase activity

Organism: Bos taurus
Source: Gene Ontology annotations
Aspect: molecular function
Evidence codes: IEA electronic annotation; ISS sequence or structural similarity

Catalysis of the reaction: alpha-L-fucose = beta-L-fucose.

Genes annotated directly (1):
- FUOM (fucose mutarotase): enables, IEA; ISS

Identifier: GO:0036373
Parent terms: is a racemase and epimerase activity, acting on carbohydrates and derivatives
